V2R
Caenorhabditis elegans, Alliance of Genome Resources curated wild-type expression

Seam hypodermal cell, postembryonic blast cell

Identifier: WBbt:0004900
Parent terms: is a seam cell; is a V cell

Genes expressed here (18):
- nhr-168 (Nuclear Hormone Receptor family): (Nematoda Life Stage, in situ reporter) PMID:11997343
- nhr-25 (Nuclear hormone receptor family member nhr-25): (Nematoda Life Stage, in situ reporter) PMID:10772806
- peb-1 (FLYWCH-type zinc finger-containing protein peb-1): (Nematoda Life Stage, immunohistochemistry) PMID:15581870
- ceh-20 (Homeobox protein ceh-20): (Nematoda Life Stage, in situ reporter) PMID:15750187
- scc-1 (Sister chromatid cohesion protein 1): (Nematoda Life Stage, immunohistochemistry) PMID:12808038
- rnt-1 (Runt-related transcription factor rnt-1): (Nematoda Life Stage, in situ reporter) PMID:16236764
- cki-1 (Cyclin-dependent kinase inhibitor 1): (Nematoda Life Stage, in situ reporter) PMID:9716524
- dpy-19 (C-mannosyltransferase dpy-19): (Nematoda Life Stage, in situ reporter) PMID:11023868
- lin-22 (Helix-loop-helix protein lin-22): (L2 larva Ce, RNA in situ) PMID:29108019
- cdh-3 (Cadherin-3): (Nematoda Life Stage, in situ reporter) PMID:9012534
- hbl-1 (C2H2-type domain-containing protein;Hunchback-like protein): (Nematoda Life Stage, in situ reporter) PMID:9917360
- cye-1 (G1/S-specific cyclin-E): (Nematoda Life Stage, immunohistochemistry) PMID:12606285
- lin-14 (Protein lin-14): (Nematoda Life Stage, immunohistochemistry) PMID:1916265; (Nematoda Life Stage, immunohistochemistry) PMID:2922060
- ceh-16 (Homeobox protein engrailed-like ceh-16): (Nematoda Life Stage, in situ reporter) PMID:15659483
- egl-18 (Putative transcription factor egl-18): (Nematoda Life Stage, in situ reporter) PMID:23633508
- daf-3 (Smad protein daf-3): (Nematoda Life Stage, in situ reporter) PMID:9334330
- plx-1 (Sema domain-containing protein): (Nematoda Life Stage, in situ reporter) PMID:11959816
- cam-1 (Tyrosine-protein kinase receptor cam-1): (Nematoda Life Stage, in situ reporter) PMID:10476968
